# neurodevelopmental disorder with hypotonia, language delay, and skeletal defects with or without seizures

Organism: Rattus norvegicus
Source: Alliance of Genome Resources disease annotations
Evidence codes: IEA electronic annotation

An autosomal dominant intellectual developmental disorder characterized by behavioral abnormalities and developmental delay ranging from mild-to-moderate impaired intellectual development with expressive language delay to severly impaired intellectual development, severe hypotonia with delayed walking or inability to walk, and poor or absent speech that has material basis in heterozygous mutation in the CACNA1C gene on chromosome 12p13.33.

Associated genes (1):
- Cacna1c (calcium voltage-gated channel subunit alpha1 C): implicated via orthology, IEA based on CACNA1C (Hsa)

Identifier: DOID:0070536
Synonyms: NEDHLSS
Parent terms: is a autosomal dominant intellectual developmental disorder; is a bone disease; is a epilepsy; is a Language Development Disorders; is a Muscle Hypotonia
